Gene list: TG(18:1(9Z)/18:1(11Z)/18:3(9Z,12Z,15Z))
Species: Homo sapiens
Database: Harmonizome dataset HMDB Metabolites of Enzymes
Link: http://www.hmdb.ca/metabolites/HMDB49894
Set type: metabolite
Association: protein-metabolite associations by manual literature curation
Measurement: association by literature curation

Genes (34):
- APOA1 (apolipoprotein A1)
- APOA4 (apolipoprotein A4)
- APOA5 (apolipoprotein A5)
- APOB (apolipoprotein B)
- APOC3 (apolipoprotein C3)
- APOE (apolipoprotein E)
- CD36 (CD36 molecule (CD36 blood group))
- CEL (carboxyl ester lipase)
- CES1 (carboxylesterase 1)
- CETP (cholesteryl ester transfer protein)
- CPT1A (carnitine palmitoyltransferase 1A)
- CPT1B (carnitine palmitoyltransferase 1B)
- CPT2 (carnitine palmitoyltransferase 2)
- DGAT1 (diacylglycerol O-acyltransferase 1)
- DGAT2 (diacylglycerol O-acyltransferase 2)
- LIPA (lipase A, lysosomal acid type)
- LIPC (lipase C, hepatic type)
- LIPE (lipase E, hormone sensitive type)
- LIPF (lipase F, gastric type)
- LIPG (lipase G, endothelial type)
- LPL (lipoprotein lipase)
- MGLL (monoglyceride lipase)
- MOGAT1 (monoacylglycerol O-acyltransferase 1)
- MOGAT2 (monoacylglycerol O-acyltransferase 2)
- MOGAT3 (monoacylglycerol O-acyltransferase 3)
- MTTP (microsomal triglyceride transfer protein)
- P4HB (prolyl 4-hydroxylase subunit beta)
- PLB1 (phospholipase B1)
- PNLIP (pancreatic lipase)
- PNLIPRP1 (pancreatic lipase related protein 1)
- PNLIPRP2 (pancreatic lipase related protein 2 (gene/pseudogene))
- PNPLA3 (patatin like domain 3, 1-acylglycerol-3-phosphate O-acyltransferase)
- PNPLA4 (patatin like domain 4, phospholipase and triacylglycerol lipase)
- SLC27A1 (solute carrier family 27 member 1)
